Organism: Homo sapiens
Source: Harmonizome dataset ESCAPE Omics Signatures of Genes and Proteins for Stem Cells
Set type: PubMedID
Association: gene-PubMedID associations by PubMedID of publication reporting gene signature
Measurement: association by data aggregation

Genes (867):
HOXC6, THPO, VAX1, AGAP2, MSH6, OSR1, SFTPD, ZFYVE19, ASAP3, HOXA7, PCDHGA12, NEMF, CUEDC2, GABRA1, PCSK9, NMRAL1, NME1, SLC39A11, STYK1, RAB7A, FOXA2, ELMO2, PCDH1, FGF12, UBL7,
NDE1, SLC30A5, SPSB1, NTN5, ANP32B, NKX1-2, ADIPOR2, FRS3, LYZL1, RNF166, GLB1, SLC10A4, LHX1, LIN28A, PIM1, CACNA1F, MCL1, DNAAF10, IFITM2, SLC41A2, WNT6, SALL4, EPPK1, TRIB3, NFATC1,
SLC27A2, SIX3, HADHA, SYN1, APBB2, PAX6, ASIC3, WNT7B, PLCD3, SIRT5, GTF2A2, PCDHGB5, NUDT12, SIM1, ECEL1, NACC1, NYAP1, FLOT1, AZIN2, BHLHE41, ZNF423, CPNE5, FAM110A, PRDM1, WAC,
UPF1, FGFR1, DLGAP2, HTRA1, ERRFI1, FBF1, TRAF4, SUB1, FEZF2, HOXA11, TRMT9B, TTC4, TENM4, MECOM, SMARCD2, RETREG3, FCF1, RYBP, AKAP8, GARRE1, CDC42EP2, ABLIM1, MYCBP, PWP2, STAMBPL1,
PRSS54, HOXB6, OTOS, HELZ, DOLK, CSGALNACT1, NPFFR2, CSDC2, VWC2, MLLT3, ADARB2, STAU1, ISL2, CDK7, CHKA, NSL1, FIGLA, NECTIN2, PLEKHA7, KIF22, PDGFB, NDST2, CCNI, ZNF593, CEP112,
LAPTM4B, SMUG1, GLYCTK, FBXO39, CORO2A, RBBP6, SSTR3, SCG2, MPND, GTF2F1, EIF3L, APOH, HOXB4, CMTM7, EMB, TRMT2A, SPIDR, RPL24, MUC1, SULF2, NECTIN3, YWHAZ, RPL3L, MAP3K4, BLTP3B,
BHLHA15, ROBO4, FOSL2, EEA1, BRD2, GRM8, MOGAT2, PKNOX2, COL8A2, FBXO7, RUNX3, ONECUT2, EEF1G, TRARG1, CYP1B1, CHAMP1, MYO1G, DEPDC1B, ACVR1, CCL3, KLK3, NKX2-3, LHX9, RGS5, HIVEP3,
ZNF546, LRATD1, KRCC1, ASH2L, HSPA4L, GAS7, LIAT1, SGCB, PAK4, IL16, BCAS1, FBXL18, GCKR, CNPPD1, SYN3, RND3, ADM, SP8, SNRPA, SFRP5, SLC6A2, FGA, HOXC12, SLC7A5, DCAF12L1,
CTSZ, UNC5B, ZSCAN20, GSX2, KHDRBS3, LRRK1, SMARCA1, CCDC80, OSTC, TXNRD1, RIPK1, OSR2, FANCC, MAFB, PFKFB4, GALNT17, CA8, NRBF2, ATP11A, KCNK9, GNAS, HIRIP3, ENAM, DLG1, SIX2,
DNAJC27, ZIC5, PAX9, HELB, ZFAT, RBM3, HMGB4, ACOX1, IFT20, SLC6A13, TBX2, KCNJ6, HOXB13, LRRC46, FIMP1, ME3, RPL7L1, TNFSF9, EIF1AX, LIN54, SUOX, AEN, SNF8, GATA6, ZNF219,
CHRDL2, TMEM177, BID, GNB2, RBBP5, TACC2, CYP51A1, GSTCD, SEC61A1, ERGIC3, CHLSN, PCDH10, ALDH3B1, SCNM1, PTBP1, ONECUT1, ID1, PDE6G, FRAT2, B3GAT1, PSMB8, POU3F2, TRAK1, SEC14L2, HOXD13,
SHLD2, APOBEC3B, HOXD10, SLC25A51, TBK1, TMEM134, KRTAP13-2, WNK2, TSPEAR, MDGA2, NUP58, KAZALD1, HAS2, ENC1, TNNT1, PEAR1, FKBP8, TMTC1, ARHGAP24, COL12A1, OPN5, UBA1, COQ7, ARID5B, EBF2,
SOCS3, NSMCE1, IKZF1, RECQL5, CFD, ATOH8, POSTN, IL6ST, PRAMEF12, RCE1, FBXO15, RORA, RLIM, LARP4B, BACE1, AXL, PLEKHF1, CBX4, MAN1B1, TRIL, SPATS1, RTN4IP1, SLC34A3, RANGRF, EIF4ENIF1,
SEMA4F, POU4F2, CLPP, TYROBP, SH2B3, SIAH1, C9orf78, C19orf53, EGR2, ZBTB24, SENP8, IGF2BP3, CABLES1, FOXF1, GNB5, ANO1, LRRC14B, MLLT6, SMAP1, HMX1, EPGN, ODC1, POU4F3, HPS3, TMEM54,
VPS11, TPST2, MRAS, ALPG, COL4A3, LEP, OLIG2, DDX59, SLC29A2, ALG14, DNAJC18, MNDA, RNASEL, NKX2-5, SDK2, FDPS, TMEM86A, TMEM39B, MIGA2, GOLPH3, BRWD1, TOMM7, LY6H, PPP1R15B, FOXL2,
HOXA10, EPHX1, LSM14B, YTHDF1, UNC119, LAP3, TMUB1, SMIM7, APOBEC2, EPB41, C1RL, SGK2, ZFAND3, PTPRM, FOXD4, PCDHGA10, LDLRAP1, JPH2, DIDO1, RPUSD2, PHF19, FAM32A, LSM4, TIMELESS, PLLP,
MAEA, KBTBD12, ADRB2, DRC4, RB1CC1, CACNA2D3, MED26, KDM6B, HOXB8, EPHA7, LYNX1, TPT1, GFRA4, ZFP36L1, TPD52L1, ABCA13, PKN2, PRKAR1B, PRR14L, PSMC4, DPP6, ARV1, EXTL1, FRAS1, MXD3,
MSX1, TMED1, SEMA4D, CLCN7, CDK2AP2, PDGFRA, ZNF503, MYCN, ZNF365, MKX, SECISBP2, SPAG5, FAM20B, CERS6, KDSR, HOXD9, G0S2, TEAD1, LGI1, VWA5A, LHX2, TCF7, NT5DC2, ATP6V1E2, NCOA2,
FEV, PLD1, PCDHB16, CDC123, HS3ST3B1, NR4A2, DUSP26, TFCP2L1, DRC7, ZNF286A, ZNF239, GRIK4, LOC101928761, CNP, MEAK7, RALBP1, RPS24, SLC4A3, PAX5, FBN2, COIL, TFAP2A, GATA2, NOL11, PI4KA,
UBE2R2, XPO7, LEF1, PPM1B, ZFP57, GIPC3, TFAP2E, GTF3C3, MYPOP, GPR35, XYLT2, NDUFA5, NFU1, BSN, STEAP1, PRICKLE1, PTF1A, PRODH, CERS4, CABLES2, PFKM, SOX15, MAN1A1, EOMES, POLQ,
TAF1C, HOXA3, TCF25, SLC14A1, ADM2, GALNT7, PITX1, ICAM1, BRSK2, HSPBP1, TNFSF11, CPA1, RASEF, ADORA1, ITGB4, GTPBP6, AKAP19, CRIPTO, EMX2, STX6, TRADD, NFKBIE, LAD1, CSN1S2BP, MYOZ3,
IRF1, NAPRT, UPK3B, WARS1, GRIA2, DUOXA1, FABP1, KCNK2, ARL4C, SRXN1, DAB2IP, TOM1L1, SPTB, DNAJC22, SFRP1, AARS2, NR2F1, ARIH1, LRRC2, KCNJ2, RTN2, HOXC8, NUP153, TIMMDC1, PRSS23,
PANK1, HACD1, LRRC28, ZSCAN10, VPS28, PAX7, AFAP1L1, CPN1, NDUFA10, HLX, ASXL1, SLC7A4, ADAP2, DLL3, GBX1, MPV17, USP30, SSBP4, SOX21, RPUSD4, LDB1, WNT2B, FAM120B, SLC12A4, BPIFC,
ESPL1, ESRP2, ADAM12, UBA3, ZIC1, ARMC12, HGH1, SPNS1, H1-7, PROX1, PIGL, SS18L1, IPO9, SCP2, OCM, NCOA6, SLC26A8, REST, SHC4, GYPC, NDUFB7, PAX1, STRN, ABHD15, MBD3,
OSBPL1A, MYD88, ZNF146, SLC30A1, GLRA4, HACD2, GLO1, XKR4, HOOK2, ZNF787, COX7A2, RILP, NACC2, FUT4, GAS2L1, ORC5, NOXA1, B3GNT7, RAC2, GDNF, RNF125, MICALL2, SPTSSA, DPF3, DHRS3,
CEP128, STAMBP, PDZK1, WSB2, JAM2, DYM, WDR72, TXNL1, XPO6, PITX2, SFR1, AACS, HSPA2, RABEP2, NRTN, PLEKHG3, ZNF566, GNS, PTPN1, SLCO2B1, PRR14, GATA3, UBE2M, DCST1, NECAP2,
FASTKD1, ALYREF, CSRP2, NOS1AP, TWF1, NDST1, NTN4, MRPS5, TPP2, COX6A2, HOXB9, ELOF1, HGSNAT, PCDHGB6, MIER2, CCT8L2, TARS1, LY6G6E, POLG2, COL27A1, ARL6IP6, HPX, RPS6KB2, NPAS3, NLN,
SCLY, MCRS1, PTPRU, ARMC2, BHLHE22, CNNM4, FAM3B, ANKRD24, SLC14A2, MCOLN2, TONSL, NRP2, EHD1, IER5L, DMRT2, NCDN, WT1, SLC25A45, STAT3, FOXD1, FRZB, KCNB1, CYB5R3, MCM9, FAM53B,
NPLOC4, NRAS, NALCN, PIP5KL1, OR3A3, DRC5, FOXL1, SMAD2, RAX, CUX2, NR2F2, KRTAP13-1, GDF10, PRSS27, AKIRIN2, ATP2B2, THOC7, STAT1, LRP6, P2RY12, MCM2, ATG10, SHC1, NSG1, TOMM22,
MAN1A2, MEF2D, BDKRB2, EBF1, FDX1, SYNE4, PCNX3, HERPUD1, FBRSL1, RRM2B, OPRL1, SCN8A, CDKN2C, SYNCRIP, OR51I1, STC1, LBX1, NFIL3, PTH1R, PRKCE, ING1, EML6, DDHD1, IRF2, COPG1,
BARHL2, DHRS13, WIF1, PCOLCE, ORMDL3, PPM1F, TPM4, TSKU, TAFA4, MCF2, LHX8, STAT2, GAB2, PTP4A1, PDCD7, YWHAH, SHISA3, SLC30A7, TMEM25, KIRREL1, SCN4A, CPN2, KLC4, MKS1, FOXB2,
DEFB119, LHX5, YIPF7, ZFP36, ITGA3, STK3, HAND2, ZBTB7C, ALOX12, LPP, TMEM132E, FOXD2, SALL3, NASP, TSPAN32, C9orf50, FOS, STPG1, ASRGL1, CEP170B, FAM91A1, WDFY3, LYPD2, RRP1B, SELENBP1,
FREM1, BARX1, PRAG1, KCTD21, CEACAM18, PIP5K1C, ZNF18, GHRH, LMX1B, RYR2, PUS1, ITGAL, ATF3, FOXC2, GAD1, PRKCB, GLIS3, TCF3, RARG, HOXC13, RAB32, MFAP1, EMX1, TMEM44, PNKD,
DENND2C, OR51E1, DNAJC11, TMEM229A, CBLN1, ULK1, BAZ2B, STK40, RIDA, KARS1, PRRT3, ATP5MC2, RAB5A, KRT31, TCHHL1, SUCLG2, LDLR, RTCA, BMERB1, MUTYH, SBSPON, TMPRSS6, SERPINF2, DLX5, SLC32A1,
FRMD8, ZFR2, NKX2-2, PSMD7, TMEM63C, FHIP2A, ABCA8, CADPS2, RUSC1, SLC39A5, KREMEN2, RUBCN, CCDC70, PIGW, BAG1, SNRPB2, NR5A1

Set: ChIP_STAT3_19079543
Study: PMID:19079543
